Gene set: PMC2944409__F6
Species: Homo sapiens
Database: Harmonizome dataset PFOCR Pathway Figure Associations 2023
Description: Calcium Signaling Pathway (KEGG, Kanehisa Laboratory in Kyoto University, Japan) with vinclozolin altered genes indicated (Pathway Figure Optical Character Recognition, )
Study: PMC2944409
Link: https://pfocr.wikipathways.org/figures/PMC2944409__F6.html
Set type: pathway

Genes (7):
BCR, CAV2, CAV3, CD38, MCU, PLN, PPID
